# Crp-1

Organism: Escherichia coli K-12
Source: iModulonDB, PRECISE 278
Method: independent component analysis of RNA-seq profiles; genes with weights of opposite sign move in opposite directions

Genes (60):
- tnaA (tryptophanase): weight +0.150
- yjcH (DUF485 domain-containing inner membrane protein YjcH): weight +0.122
- b0553_1: weight +0.109
- actP (acetate/glycolate:cation symporter): weight +0.102
- tnaB (tryptophan:H(+) symporter TnaB): weight +0.098
- acs (acetyl-CoA synthetase (AMP-forming)): weight +0.095
- rihA (pyrimidine-specific ribonucleoside hydrolase RihA): weight +0.093
- yagE (2-dehydro-3-deoxygluconate aldolase): weight +0.090
- mtlA (mannitol-specific PTS enzyme IICBA component): weight +0.087
- ydcJ (DUF1338 domain-containing protein YdcJ): weight +0.080
- ydcS (putative ABC transporter periplasmic binding protein/polyhydroxybutyrate synthase): weight +0.079
- rpiB (allose-6-phosphate isomerase/ribose-5-phosphate isomerase B): weight +0.077
- mtlD (mannitol-1-phosphate 5-dehydrogenase): weight +0.076
- ytfJ (PF09695 family protein YtfJ): weight +0.076
- ybhQ (inner membrane protein YbhQ): weight +0.075
- aldA (aldehyde dehydrogenase A): weight +0.074
- mtlR (transcriptional repressor MtlR): weight +0.074
- mepS (peptidoglycan endopeptidase/peptidoglycan L,D-carboxypeptidase): weight +0.073
- aphA (acid phosphatase/phosphotransferase): weight +0.073
- yqeF (putative acyltransferase): weight +0.071
- nanA (N-acetylneuraminate lyase): weight +0.071
- treB (trehalose-specific PTS enzyme IIBC component): weight +0.071
- aldB (aldehyde dehydrogenase B): weight +0.070
- csiE (stationary phase-inducible protein CsiE): weight +0.069
- cstA (pyruvate transporter CstA): weight +0.068
- ydcT (putative ABC transporter ATP-binding protein YdcT): weight +0.068
- mtfA (Mlc titration factor): weight +0.066
- galS (DNA-binding transcriptional dual regulator GalS): weight +0.065
- yjdP (protein YjdP): weight +0.064
- ydjL (putative zinc-binding dehydrogenase YdjL): weight +0.063
- bssR (regulator of biofilm formation): weight -0.062
- ygiS (putative deoxycholate binding periplasmic protein): weight +0.062
- rutE (putative malonic semialdehyde reductase): weight -0.061
- psuK (putative pseudouridine kinase): weight +0.061
- nanT (N-acetylneuraminate:H(+) symporter): weight +0.061
- sdhC (succinate:quinone oxidoreductase, membrane protein SdhC): weight +0.060
- phoH (ATP-binding protein PhoH): weight -0.060
- yfbM (DUF1877 domain-containing protein YfbM): weight +0.059
- kbaZ (putative tagatose-1,6-bisphosphate aldolase 1 chaperone): weight +0.059
- dcuB (anaerobic C4-dicarboxylate transporter DcuB): weight -0.059
- sucD (succinyl-CoA synthetase subunit alpha): weight +0.058
- ghoS (antitoxin of the GhoTS toxin-antitoxin system): weight -0.058
- aspA (aspartate ammonia-lyase): weight +0.057
- ycaM (putative transporter YcaM): weight +0.056
- ydcU (putative ABC transporter membrane subunit YdcU): weight +0.056
- ygeV (putative sigma(54)-dependent transcriptional regulator YgeV): weight +0.056
- uspC (universal stress protein C): weight +0.055
- ansB (L-asparaginase 2): weight +0.055
- fadH (2,4-dienoyl-CoA reductase): weight +0.055
- agaV (N-acetyl-D-galactosamine specific PTS enzyme IIB component): weight +0.055
- rbsD (D-ribose pyranase): weight +0.055
- cytR (CytR): weight +0.055
- cra (DNA-binding transcriptional regulator Cra): weight +0.054
- yagF (D-xylonate dehydratase): weight +0.054
- yebK (DNA-binding transcriptional repressor YebK): weight +0.054
- agaW (pseudo): weight +0.054
- ykgE (putative lactate utilization oxidoreductase YkgE): weight +0.053
- uidA (beta-glucuronidase): weight +0.053
- uxaC (D-glucoronate/D-galacturonate isomerase): weight +0.053
- bax (putative glycoside hydrolase Bax): weight +0.053

Regulator: Crp
Function: Miscellaneous functions
Category: Miscellaneous Metabolism
